# negative regulation of hematopoietic stem cell proliferation

Organism: Bos taurus
Source: Gene Ontology annotations
Aspect: biological process
Evidence codes: ISS sequence or structural similarity

Any process that stops, prevents or reduces the frequency, rate or extent of hematopoietic stem cell proliferation.

Genes annotated directly (1):
- TSC22D1 (TSC22 domain family member 1): involved in, ISS

Identifier: GO:1902034
Synonyms: down regulation of hematopoietic stem cell proliferation; down regulation of hemopoietic stem cell proliferation; down-regulation of hematopoietic stem cell proliferation; down-regulation of hemopoietic stem cell proliferation; downregulation of hematopoietic stem cell proliferation; downregulation of hemopoietic stem cell proliferation
Parent terms: is a regulation of hematopoietic stem cell proliferation; is a negative regulation of hemopoiesis; is a negative regulation of stem cell proliferation
Regulates: negatively regulates hematopoietic stem cell proliferation
